Cancer stem cell, Liver, Cholangiocarcinoma
Homo sapiens, CellMarker 2.0

Papers: CD133: a potential indicator for differentiation and prognosis of human cholangiocarcinoma. BMC cancer 2011 (PMID 21798073)
Tissue: Liver
Condition: Cholangiocarcinoma

Marker genes (1):
- PROM1 (prominin 1): reported as CD133; experiment (PMID 21798073)
